Organism: Caenorhabditis elegans
Source: Gene Ontology annotations
Aspect: cellular component
Evidence codes: IBA biological aspect of ancestor; IEA electronic annotation; IPI physical interaction

Genes annotated directly (6):
- tsg-101 (Tumor susceptibility gene 101 protein): part of, IPI with vps-28, mvb-12, vps-37 PMID:17895996; IBA
- vps-37 (VPS37 C-terminal domain-containing protein): part of, IPI with vps-28, mvb-12, tsg-101 PMID:17895996; IBA; IEA
- spe-48 (UBA domain-containing protein): part of, IEA; IBA
- vps-28 (Vacuolar protein sorting-associated protein 28 homolog): part of, IPI with mvb-12, tsg-101, vps-37 PMID:17895996; IEA; IBA
- mvb-12 (Multivesicular body subunit 12A): part of, IPI with vps-28, tsg-101, vps-37 PMID:17895996; IEA; IBA
- CD4.11 (MAM domain-containing protein): part of, IBA

GO term: ESCRT I complex
An endosomal sorting complex required for transport. It consists of the class E vacuolar protein sorting (Vps) proteins and interacts with ubiquitinated cargoes.
Identifier: GO:0000813
Parent terms: is a ESCRT complex; is a membrane protein complex; part of endosome membrane
